Organism: Rattus norvegicus
Source: miEAA, miRTarBase mature

microRNAs (1):
rno-miR-135a-5p

microRNA set: Trpc1
